Organism: Homo sapiens
Source: Enrichr library Rare Diseases AutoRIF ARCHS4 Predictions
Set type: genes associated with a disease
Resource: https://amp.pharm.mssm.edu/geneshot/

Genes (200):
ACSL1, ADAM8, ADCY7, ADGRE2, ADGRE5, ADORA2A, AKNA, AMPD3, AOAH, AP5B1, APBB1IP, APOBR, AQP9, ARAP1, ARHGAP25, ARHGAP27, ARHGAP30, ARHGAP4, ARHGAP45, ARHGEF1, ARHGEF2, ARID5A, ARPC1B, ARRB2, BCL3,
C5AR1, CCDC88B, CCR1, CCR5, CD4, CD48, CD53, CD68, CORO1A, CORO7, CSF2RB, CSK, CTSS, CTSZ, CYBA, CYTH1, CYTH4, DENND1C, DHX58, DOCK2, DOCK8, DOK3, EFHD2, EHBP1L1, EHD1,
ELF4, ELL, EMILIN2, FCGRT, FERMT3, FGR, FMNL1, GBP2, GMIP, GNAI2, GPR132, GPR84, GPSM3, GRAMD1A, GRK2, GRN, HCK, HCLS1, HLA-A, HLA-B, HLA-E, ICAM1, IFNGR2, IKZF1, IL10RA,
IL17RA, IL4R, IL6R, IRF1, IRF5, IRF7, IRF9, ISG20, ITGAX, KLF13, LAPTM5, LCP1, LCP2, LGALS9, LILRA6, LILRB1, LILRB2, LILRB3, LILRB4, LITAF, LRCH4, LSP1, LYN, MAN2B1, MAP2K3,
MAPKAPK2, MGAT1, MOB3A, MPEG1, MX2, MYD88, MYO1F, MYO1G, MYO9B, NADK, NCF1, NCF1B, NCF1C, NCF2, NCF4, NCKAP1L, NFKB1, NFKB2, NFKBIE, NINJ1, NLRC5, NOD2, NRROS, OGFR, OSCAR,
PARP10, PARP12, PARVG, PIK3AP1, PIK3CD, PIK3R5, PILRA, PIM3, PLCB2, PLEK, PLEKHO2, PPM1M, PPP1R18, PRKCD, PTK2B, PTPN6, RAC2, RAPGEF1, RASAL3, RASSF5, RELB, RELT, RHOG, RIN3, RNF19B,
RPS6KA1, RUNX3, SASH3, SBNO2, SECTM1, SELPLG, SH3BP1, SHKBP1, SIGLEC9, SIPA1, SLAMF7, SLC15A3, SLC43A2, SMAP2, SPI1, SQOR, STAT5A, STAT6, STK40, STX11, STXBP2, SUN2, TAP1, TBXAS1, TCIRG1,
TFEB, TGFB1, THEMIS2, TICAM1, TLR2, TLR8, TMEM127, TNFAIP2, TNFAIP8, TNFRSF14, TNFRSF1B, TNIP1, TOM1, TRAF1, TRIM25, TYK2, TYMP, UNC13D, UNC93B1, VASP, VAV1, VSIR, WAS, WIPF1, ZC3H12A

Gene set: Neutropenia chronic familial
